aplasia/hypoplasia involving the carpal bones
Homo sapiens, Harmonizome dataset HPO Gene-Disease Associations

Absence or underdevelopment of the carpal bones. (Human Phenotype Ontology, HP_0006502)

Link: http://compbio.charite.de/hpoweb/showterm?id=HP:0006502
Set type: phenotype
Association: gene-phenotype associations by mapping disease genes to disease phenotypes
Measurement: association by data aggregation

Genes (11):
- GNPTAB (N-acetylglucosamine-1-phosphate transferase subunits alpha and beta)
- EIF2AK3 (eukaryotic translation initiation factor 2 alpha kinase 3)
- TRPV4 (transient receptor potential cation channel subfamily V member 4)
- RECQL4 (RecQ like helicase 4)
- DYM (dymeclin)
- RBM8A (RNA binding motif protein 8A)
- COMP (cartilage oligomeric matrix protein)
- LMBR1 (limb development membrane protein 1)
- WNT7A (Wnt family member 7A)
- KIF22 (kinesin family member 22)
- SALL4 (spalt like transcription factor 4)
